# genomic imprinting

Organism: Rattus norvegicus
Source: Gene Ontology annotations
Aspect: biological process
Evidence codes: IBA biological aspect of ancestor; IEA electronic annotation; ISO sequence orthology; ISS sequence or structural similarity

The establishment of epigenetic modifications (imprints) during gametogenesis, and propagation of these imprints during the organism's life. Genomic imprinting leads to an asymmetry between the maternal and paternal alleles and differential expression of the corresponding alleles. This can happen through heterochromatin formation or differential chromatin loop formation.

Genes annotated directly (9):
- Ctcf (CCCTC-binding factor): acts upstream of or within, ISO | involved in, ISO
- Dnmt3l (DNA methyltransferase 3 like): acts upstream of or within, ISO | involved in, ISS; ISO
- Gabrb3 (gamma-aminobutyric acid type A receptor subunit beta 3): involved in, ISO
- Prmt7 (protein arginine methyltransferase 7): involved in, ISS; IEA; ISO
- Zdbf2 (zinc finger, DBF-type containing 2): acts upstream of or within, ISO | involved in, IBA
- Arid4a (AT-rich interaction domain 4A): acts upstream of or within, ISO | involved in, IEA
- Kdm1b (lysine demethylase 1B): acts upstream of or within, ISO | involved in, ISO
- Ctcfl1 (CCCTC-binding factor like 1): involved in, IEA; ISO
- Dnmt3a (DNA methyltransferase 3 alpha): acts upstream of or within, ISO | involved in, ISO

Genes annotated directly: acts upstream of or within, ISO (10):
- Arid4b (AT-rich interaction domain 4B)
- Cdkn1c (cyclin-dependent kinase inhibitor 1C)
- Eed (embryonic ectoderm development)
- Gnas (GNAS complex locus)
- Mecp2 (methyl CpG binding protein 2)
- Mta2 (metastasis associated 1 family, member 2)
- Ndn (necdin, MAGE family member)
- Trim28 (tripartite motif-containing 28)
- Zfp42 (zinc finger protein 42)
- Zfp57 (zinc finger protein 57)

Further genes annotated to more specific terms (7):
Pik3ca, Gsk3b, Dnmt3b, Prdm14, Mycn, Gsk3a, Smchd1

Identifier: GO:0071514
Synonyms: DNA imprinting; establishment of genomic imprinting; genetic imprinting
Parent terms: is a epigenetic programming of gene expression; part of germ cell development
Child terms with annotated genes: inactivation of paternal X chromosome by genomic imprinting (2); autosome genomic imprinting (8)
